Organism: Homo sapiens
Source: miEAA, GO Annotations indirect mature

microRNAs (12):
- hsa-miR-135b-3p
- hsa-miR-203a-3p
- hsa-miR-222-3p
- hsa-miR-26b-5p
- hsa-miR-3674
- hsa-miR-3929
- hsa-miR-4438
- hsa-miR-4478
- hsa-miR-5680
- hsa-miR-6806-5p
- hsa-miR-92a-3p
- hsa-miR-92b-3p

microRNA set: guanine deglycation (GO:0106044)
